Gene list: PMC2949481__F2
Species: Homo sapiens
Database: Harmonizome dataset PFOCR Pathway Figure Associations 2023
Description: Insulin, IGF-I and IGF-II signaling through the IGF-IR (Pathway Figure Optical Character Recognition, )
Study: PMC2949481
Link: https://pfocr.wikipathways.org/figures/PMC2949481__F2.html
Set type: pathway

Genes (10):
- PDK1 (pyruvate dehydrogenase kinase 1)
- BAD (BCL2 associated agonist of cell death)
- GRB2 (growth factor receptor bound protein 2)
- MTOR (mechanistic target of rapamycin kinase)
- IRS1 (insulin receptor substrate 1)
- PTEN (phosphatase and tensin homolog)
- MDM2 (MDM2 proto-oncogene)
- TSC1 (TSC complex subunit 1)
- TSC2 (TSC complex subunit 2)
- RHEB (Ras homolog, mTORC1 binding)
